Organism: Mus musculus
Source: RegNetwork

Targets (1):
Pou5f1

Regulator: Ttf2 (transcription termination factor, RNA polymerase II)
